ZNF367 (zinc finger protein 367)
Homo sapiens, ChIP-Atlas target genes

Method: ChIP-seq peaks within 1 kb of the transcription start site, averaged over public experiments; at most 1,000 genes are listed

Genes ranked by mean peak score (1000):
NPAS4, XKR7, UBE2F, IQSEC3, MTRNR2L2, HTR5A, CELSR3, MTRNR2L8, PEX19, RAB37, SCRT1, GLRA1, L1CAM, CPLX2, EPHA10, STAT3, TMEM150A, PTPRS, CDC14B, CHGB, MAPK8IP2, RANBP3, SCRT2, BARHL1, AKIRIN2,
SNAP25, KDM5B, SNAP23, RBL2, NTSR2, CCNG2, HES3, ZNF783, UNC80, SIRT1, HPCA, SLC12A5, TOP1, SLC45A4, LHFPL5, MMP24, KCNK12, CCDC92B, ANK1, SRRM3, GCFC2, SST, LEMD3, OGDHL, DLX2,
DNAJC6, CHRM4, KDM8, PDE1C, CENPE, PTPRN, PGBD5, HS3ST2, SEZ6, E2F3, GRM1, RBM28, VGF, CHGA, KCNH6, CYB5R4, CDIP1, SYNDIG1L, STX16, HDAC2, STMN3, PIK3R3, NASP, MARCHF4, KATNA1,
ZFYVE27, KLF11, BATF2, AATF, BSN, ANKRD36C, NPPB, HEMK2, ARHGAP12, SLC7A6OS, PRMT7, EPM2A, TMEM181, NOC3L, CRELD1, VWC2L, HRH3, ZDHHC17, KDM3A, SCGN, UNC13A, CRH, ZNF367, CHRNB2, CLVS1,
GPR78, CEP295, EVI5, NEU1, VRK2, TRIM67, SPOP, HBQ1, NDUFAF4, KLHL32, AP3B2, SLC39A3, AMER3, BICDL1, MDM2, DTD2, TMEM179, OPRM1, DIABLO, ZCCHC7, NRSN1, HOMER1, RASGRF2, SACK1D, PLK1,
KMT5B, CPNE9, RABGGTA, DCLRE1C, KCNH4, SCAMP5, MVP, RNF130, HEATR5A, GTF3A, SEZ6L2, MNT, CFAP298-TCP10L, CFAP298, ASPHD1, WDR74, GRIA2, AKAIN1, SVOP, SRSF2, MFSD11, ATP6V1B2, STK40, PCNA, CYB5A,
RTN2, TPH2, SLC37A2, SLC25A10, MLLT1, MEX3D, GRIN1, MBNL3, SPHK1, SCAPER, GRM2, H4C15, H4C14, UTP3, CCDC88C, ODC1, CCNB1, SEH1L, GOLGA7B, HMGA1, HHIPL1, CCDC85C, SPAG4, GPR6, FAM163B,
PCK2, NRL, DUS1L, PIF1, HECTD1, SLC7A5, CNPY3, WDSUB1, PTGES2, RFC1, TRIM44, TINF2, TMEM121B, GJA10, NBPF1, ZNF337, MFF, PPP2R5B, PLEKHG4, NFAT5, ANKRD34C, DDX10, CPNE4, SLC25A21, WDR36,
RSPH3, FAAH, SPTSSA, FAM117B, RYBP, XKR4, SLBP, KCNS2, C10orf88, ANKRD36, PSMD3, PTGES3, FAM177A1, AKAP11, TAF4, RRP1B, HSF2BP, URGCP, UBE2D4, POLR3E, MOB4, RAD50, CLN6, NSFL1C, CLASP2,
USPL1, HMGB1, E2F6, CPSF1, CKLF-CMTM1, CKLF, ACBD6, H4C12, SNX25, CFAP97, GTF3C3, GLS2, ACTL6B, UBE2Q1, RGPD2, RGPD1, NPDC1, SCFD1, LDAH, ARSG, USP14, FUS, CHCHD2, ATIC, PAQR4,
PIGF, CRIPT, CENPA, SLC35A3, POLE4, CDK5RAP1, CACYBP, PTP4A2, KCNB1, TSPAN10, NPLOC4, ANO10, ABHD5, PMS2, AIMP2, ABCA3, TCFL5, PTDSS1, MTERF3, TRIP4, NME1-NME2, NME1, BCAT1, TIGD1, STXBP6,
NPRL2, NABP1, LSM14B, EIF4E2, CYB561D2, CSTF1, AURKA, PTPRN2, ALG8, MRPL3, FMNL3, ACSL3, PMVK, NSUN5, ITPRID2, IKZF3, GADD45A, PFDN4, HNRNPH1, MTHFS, RUNDC3A, LRP2BP, DNER, ANKRD37, RBM18,
NFKBIA, MRRF, ARFGAP3, AVPI1, PET117, KAT14, HAPSTR1, SLC25A4, HES6, TOMM5, NET1, NEURL2, MLXIP, CTSA, CSE1L, AKR1B1, PRKDC, PRDX1, MCM4, SCG2, ANKHD1-EIF4EBP3, ANKHD1, SERTAD3, S100A8, RMND5A,
PREPL, CAMKMT, ENO1, CLCN7, ZFR, TSEN54, CASKIN2, SOCS1, NOL7, MYLIP, KRI1, EFHD1, DNAJC11, RHOB, MSX1, LACC1, CCDC122, BRMS1L, ATP5F1E, TASOR, PODXL2, SPMIP6, TDRKH, PPIL3, PCYOX1,
NIF3L1, FAM227B, DTWD1, TSEN15, CMTR2, TUBGCP3, POR, ID2, H1-4, GLUL, FBLL1, TRRAP, TMEM106B, H3C3, FEZ2, KIF27, RCBTB2, PGD, ATF2, SCG3, PSMA1, PM20D2, PDE3B, DRD2, CPQ,
CALB1, SRPK1, MRPS23, LCLAT1, IRF1, DDX56, XRN2, MRPL58, EEF1AKMT4-ECE2, EEF1AKMT4, ALG3, ZSWIM7, TTC19, THNSL1, KAT6A, SMARCA4, SERPINB1, KIAA1958, CCDC83, HSDL2-AS1, BCL7B, ZNF326, SMPD3, MAT2A, HINFP,
ARL6IP1, YARS1, S100PBP, TOB1, RAD54L2, NMS, MED23, ABCC4, TRIM8, SH3BP2, PRPSAP1, NDUFC2-KCTD14, NDUFC2, ZNF473, VRK3, INTS12, GSTCD, WTAP, TMEM41A, SRSF5, SPTBN4, SOD2, MAT1A, EBAG9, CALM2,
SMIM26, MAP2K2, LHX3, ZFAND5, SRSF6, SLC3A2, SIRT4, SGTA, RMND1, PRMT5, LUC7L, CDK5RAP3, DCPH1, STX18, RPL37, RAB4A, OSTM1, DDX1, CKMT1B, CCNE1, PUM2, HDAC4, COMMD1, ACSL6, SLC25A46,
FBXO48, DHDDS, APLF, UBE2D3, SAYSD1, RBM25, RALY, NCOA5, CISD2, AGPS, XPO5, SQSTM1, PTEN, POLH, MTHFR, KLLN, GPHN, DHRS2, CLCN6, SMG1, MC1R, GNE, COPS7A, ASAP1, AK3,
SLC25A13, NCOA3, NAA20, BIRC6, ALDH3A2, PPP1R3E, PPM1D, LAMP1, CDKL1, THUMPD3, RNF187, OSBPL8, WDR43, TOB2, SPNS1, SLC16A3, PSME4, GSX1, EEF2K, DLGAP4, ACYP2, SYN1, SNRPB, PPP1R3D, PIM1,
NXPE3, ITPR1, GPR158, FANCL, FAM217B, TPCN1, SYP, MIPOL1, KCTD13, DRC10, IPO4, DDX19B, CERS6, ANKRD13A, AARS1, TRIM33, TMX3, TMEM242, PLEKHM3, NAPB, FTL, FAM184A, DISP2, CCDC102B, CALM1,
SQLE, BCAP29, AVEN, TRIM26, TEFM, TDRP, SPOPL, RAB5IF, G2E3, EAPP, ZSCAN26, ZNFX1, TNPO1, STK25, RNF227, HSF4, GCN1, ZNF420, XKR9, TARS3, RAB11FIP5, PITHD1, LACTB2, C16orf46, ZC3H7A,
WASHC1, TMEM230, SLC38A2, NUS1, NFKBIZ, MRPL39, COPS6, ABCC6, TTC7A, STT3B, RAP2B, PCCB, MCFD2, CLIC4, CCNL1, ZNF84, YPEL1, YIF1A, SNF8, PHF3, NDST2, MRS2, LRRC37A3, GORASP2, GDI2,
CTNNB1, ATRN, TRMT6, STARD4, PPFIA3, PMPCA, MCM8, ERN1, ENTR1, C19orf73, TRDMT1, TCAIM, PRKAA2, H3-3B, BBS1, PYCR1, MPHOSPH10, MCEE, LRRC59, IGFBP4, HSPE1-MOB4, HSPE1, HSPD1, FOXK1, ERRFI1,
DSTYK, WRNIP1, TM9SF1, SFT2D3, SESN2, MARCHF11, HNRNPC, H2BC5, GOPC, CPLX3, CFDP1, WASHC4, TRIM28, TDG, PSMF1, POLR2J3, SLC71A1, KCNC1, ATP5F1B, AAR2, TMEM70, PHF1, NFYB, KLF6, GPCPD1,
FOXQ1, EIF5A2, DUSP28, ATP1A1, ANKMY1, ZNF219, VPS29, TANK, RAD9B, NUDT3, INKA2, HSPA9, HM13, FEM1B, C14orf119, ALKBH2, AIP, ACIN1, VAMP1, TIMM22, RIOK2, PSMG1, PEDS1-UBE2V1, PEDS1, NOP14,
GRK4, GPD1, FN1, ERMP1, EIF4A3, EBPL, C2CD2, AGPAT5, TENT5A, SURF4, RPLP1, PRDM10, KHDRBS3, DNAJC25-GNG10, DNAJC25, CNTRL, CEP192, CCNJ, C5, VPS25, SLC25A33, MTHFD2, LDHA, FAM53C, DTNBP1,
CDC25C, CCDC85B, UBB, TMSB10, RPL10A, PGRMC2, PAQR7, NDEL1, MCU, GGA2, CPLX1, CALR, ACTR5, ZFP1, SLC38A1, SETX, RDH14, PLEKHO2, PITRM1, NOTCH2NLA, CEP68, ANAPC1, WHAMM, UTP11, UBE2S,
SLC39A14, RPS15A, RNF146, PNPT1, HNRNPF, HLCS, ZCCHC3, TIGD2, RPLP0, NUCLEOLIN, MEAF6, KAZALD1, GATA2, EXOSC6, COPS8, UGDH, STMN1, RETSAT, NKD1, LRATD2, SANBR, CRLS1, CCN2, UQCC6, APMAP,
SOAT1, SCAF8, NDUFAF5, ESF1, ARL2BP, WDFY1, PRRC2B, PLBD2, PHYHIPL, PDXDC1, MNAT1, MBTPS2, MBD3, FER, ELOVL3, CHAMP1, NOL12, MLXIPL, LIMA1, FKBP3, FAM168B, DPY19L4, DENND5A, CCT4, ASAH1,
ARL5A, TMEM169, SNAP47, REX1BD, PLOD1, PECR, PDHB, NLE1, MAPK14, JMJD4, INPP4A, EXD1, EDC4, CHP1, C3orf70, AHR, WDR35, TMEM42, TMEM222, SDR39U1, RPL31, PHF20, MTHFD1, MRPL53, MAPK8,
JPT1, CHST8, APOB, ZNF770, STAU1, SNRPB2, SLC36A4, SC5D, NMI, LYSMD2, CKAP4, ATP1B1, ZNF248, VWA8, USP28, RPS27L, RPL28, P3H4, MRTFB, LRP6, LRIF1, HERPUD1, EIF2D, IFT38, SAR1B,
PIEZO2, NAP1L4, MTHFD1L, MARCHF8, MAN2C1, H2AX, GSPT1, G6PC3, EIF3B, DNAJB2, CYBA, COPS7B, TRA2B, SRP19, SLC25A3, SEC22C, RAB11FIP1, NKTR, MRPL40, KANSL3, HIRA, HEXD, H4C11, GRN, CSNK2A1,
ATP5MC3, AP3S1, AFG3L2, ZNF3, PIMREG, NUDT4, NUBP1, MOGAT1, GINS3, COA7, CDC37L1, CCNC, CBLB, UTP4, TBCB, SURF6, SOWAHC, SEPTIN10, RHBDD1, POLR2I, POGK, NELFA, NAGK, HSP90AA1, HMGN3,
GDNF, DERPC, COX18, CHTF8, ZNF891, ZNF10, WDR89, TPST1, TMEM220, TENT4B, TAF7, SYS1, SRP68, RRBP1, MOB3A, LRRC57, IZUMO4, ISM1, INPP1, HAUS2, H3C10, FERMT1, CLTB, BPHL, ATXN7L2,
UCKL1, RABL2B, PSMG4, PFN2, MVD, MRPS26, MLST8, KIAA1549, HNRNPDL, GGACT, ENOPH1, EIF2S2, ADSL, ZNF343, UFL1, TUBB2A, TMEM186, STXBP5L, SOD1, SCN3B, RNPS1, RAD9A, PYGB, PMM2, PCID2,
NEUROD4, MTX2, MOCS3, MAPKAPK3, IKZF5, HUS1, GARS1, DPM1, CUL4A, CISH, ZNG1E, ZNG1C, ATF3, ANKRD17, ACADSB, TXNDC11, SLC6A5, RXFP3, PYURF, POMZP3, PIGY, NR1D1, MRPS35, MRPS2, MAN1A1,
HERC3, DNPH1, DHX40, CETN3, CDCA7, PIERCE1, ACSF3, ACLY, ZNF438, ZNF33A, VPS52, RPS18, RABGEF1, PLLP, PDCD2, NT5DC3, KANK1, GPN3, FAM216A, EML4, DNAH14, CSKMT, C11orf98, ALDH7A1, TOP3B,
SNRPD1, SDC4, NPM1, MTF2, LMBR1L, LEMD2, LANCL2, KIF2A, GEMIN2, FDFT1, EIF3A, DUSP7, CCNF, ZNF425, ZNF398, ZCWPW1, YWHAG, UTP18, TBKBP1, SSB, SPATC1L, SLC30A5, RUBCN, RPS7, P4HA1,
METTL5, MEPCE, MBTD1, GATAD2A, FZD5, FYTTD1, ELOVL2, CTSL, CNN3, QTGAL, ZNF341, ZNF133, WIZ, TXNRD3, STX6, SNAPC3, PNN, PGM2, PCMTD2, OSBPL3, NHEJ1, MYBL2, MSH6, HMGCL, FRA10AC1
